GO term: tRNA acetylation
Species: Schizosaccharomyces pombe
Database: Gene Ontology annotations
Description: The modification of tRNA structure by addition of an acetyl group to tRNA. An acetyl group is CH3CO-, derived from acetic [ethanoic] acid.
Identifier: GO:0051391
Parent terms: is a tRNA modification; is a RNA acetylation
Aspect: biological process
Evidence codes: IBA biological aspect of ancestor; IEA electronic annotation; ISS sequence or structural similarity

Genes annotated directly (2):
- nat10 (rRNA/tRNA cytidine N-acetyltransferase): involved in, IBA; IEA
- tan1 (tRNA acetyltransferase): involved in, ISS
